# Breast_BernardPierrot_48genes

Organism: Homo sapiens
Source: GeneSigDB
Tissue: Breast
Study organism: Human
Platform: affy_U133Plus2
Source paper: PMID 18757432, Table2b1

Table 2b. Genes up-regulated following PPAPDC1B shRNA treatment

Genes (39):
- AGPAT3 (1-acylglycerol-3-phosphate O-acyltransferase 3)
- ANKRD44 (ankyrin repeat domain 44)
- ANP32A (acidic nuclear phosphoprotein 32 family member A)
- ARPC3 (actin related protein 2/3 complex subunit 3)
- BLOC1S6 (biogenesis of lysosomal organelles complex 1 subunit 6)
- CCDC90B (coiled-coil domain containing 90B)
- CCSER2 (coiled-coil serine rich protein 2)
- CNOT2 (CCR4-NOT transcription complex subunit 2)
- COQ2 (coenzyme Q2, polyprenyltransferase)
- COX7B (cytochrome c oxidase subunit 7B)
- COX7C (cytochrome c oxidase subunit 7C)
- DENND1B (DENN domain containing 1B)
- DUSP22 (dual specificity phosphatase 22)
- ENSA (endosulfine alpha)
- FRMD4A (FERM domain containing 4A)
- GPATCH2 (G-patch domain containing 2)
- GPS1 (G protein pathway suppressor 1)
- H1-2 (H1.2 linker histone, cluster member)
- KLHL2 (kelch like family member 2)
- KLHL41 (kelch like family member 41)
- KLHL9 (kelch like family member 9)
- KYNU (kynureninase)
- LZIC (leucine zipper and CTNNBIP1 domain containing)
- MYO7A (myosin VIIA)
- NPEPPS (aminopeptidase puromycin sensitive)
- PENK (proenkephalin)
- RABL6 (RAB, member RAS oncogene family like 6)
- RSL24D1 (ribosomal L24 domain containing 1)
- SCFD1 (sec1 family domain containing 1)
- SMPD1 (sphingomyelin phosphodiesterase 1)
- SMURF1 (SMAD specific E3 ubiquitin protein ligase 1)
- SNX13 (sorting nexin 13)
- SYNJ2BP (synaptojanin 2 binding protein)
- TULP3 (TUB like protein 3)
- U2SURP (U2 snRNP associated SURP domain containing)
- VPS53 (VPS53 subunit of GARP complex)
- WBP4 (WW domain binding protein 4)
- ZBTB38 (zinc finger and BTB domain containing 38)
- ZMAT3 (zinc finger matrin-type 3)
